# PMC3696556 F4

Organism: Homo sapiens
Source: Enrichr library PFOCR Pathways 2023
Set type: genes read from a pathway figure of a published paper
Resource: https://pfocr.wikipathways.org/

Genes (33):
PAG1, CD27, MALT1, FOSB, TNFRSF18, CBL, FYN, CSK, CTLA4, REL, SIT1, CD28, PTPN4, CD4, LCK, DUSP16, MAPK14, CD6, LAT, BCL10, PLCG1, AKT3, JUN, BTLA, FOS,
CD244, CD244A, FOSL2, NFKBIE, DPP4, BATF, RASGRP2, LIME1

Study: PMC3696556
